Organism: Homo sapiens
Source: Enrichr library GO Biological Process 2026
Set type: genes annotated to a Gene Ontology biological process
Resource: http://www.geneontology.org/

Genes (9):
- RPRD1B (regulation of nuclear pre-mRNA domain containing 1B)
- PPP1R10 (protein phosphatase 1 regulatory subunit 10)
- SUB1 (SUB1 regulator of transcription)
- WDR82 (WD repeat domain 82)
- CDK11A (cyclin dependent kinase 11A)
- CDK11B (cyclin dependent kinase 11B)
- PPP1CA (protein phosphatase 1 catalytic subunit alpha)
- RPRD1A (regulation of nuclear pre-mRNA domain containing 1A)
- TOX4 (TOX high mobility group box family member 4)

Set: Promoter Clearance During DNA-templated Transcription (GO:0001109)
